HES2 (hes family bHLH transcription factor 2)
Homo sapiens, ChEA3 tissue library, lung

Content: genes co-expressed with the factor in samples of this tissue

Co-expressed genes (300):
UPB1, POLR3K, RP4-796I17.5, MTHFR, RHBG, MTND2P24, RP11-1109M24.13, NEDD8-MDP1, APELA, UROS, SERBP1P1, BIVM, NAP1L6P, TBC1D20, APEX2, ZNF101, RP11-820K3.3, WDR59, SLC37A3, ZNF587B, CRIPTO, L3MBTL4, NICN1, DNAAF10, POLR2M,
CLDN19, MTCO1P53, NPAP1P2, PSMB7, ZBP1, CCNP, EFCAB5, AC113404.1, ZNF577, CTD-2192J16.17, COQ4, SVOP, HEATR4, GALNT9, TMEM116, RP11-1109M24.14, UNGP1, PRKXP1, DOCK8-AS1, LRTM2, OR10V3P, SLC25A41, DGCR8, ZNF575, GEMIN6,
SYT17, LAMC3, FANCE, BRCA1, PNISR, FHIP2A, DHFR2, RP11-428G5.7, CEP135, PALM, KCNT1, STEEP1, NMNAT1, PCDH11Y, HGSNAT, BHMT2, HSPD1P6, CTD-2528L19.3, SLC9A4, NUFIP1, SLC35G5, RP11-542C16.2, NFATC4, TBX19, C19orf25,
NUDT6, WDR73, RUSC1, RPL5P4, CCDC28A-AS1, RP11-58E21.1, CASQ1, RP11-209M4.1, KCNAB3, KREMEN1, SLC38A6, NLRP8, CRYGS, ZBTB3, DTWD1, SLC19A4P, SLC3A1, RP11-809N15.3, EXO5, PLA2G2C, PHF12, OLA1P2, WDR7, CTD-2179L22.1, MYO18A,
VAX1, MRPL48, GSDMA, MGC2752, EIF1AD, RBM3, ZNF257, SH3GL1, RADIL, ASCC3, ADGRF2P, KIAA1614, PEX16, CNGA1, KLB, PTCD2, FAIM, RP11-570L14.1, CLNK, RPSAP36, RPL26P19, AGPAT4, RP11-331G2.6, CDPF1, FBXO46,
RP11-791G16.2, PRKRA, LILRA2, IQANK1, SH2D3A, CCZ1B, PCDHA9, AARD, NME6, B3GALT5, MAPDA, TMC7, BICRA, RP1-217P22.2, PCDH11X, MED15P9, MAGEA10, RP11-270M14.1, PTK6, NIBAN3, ADGRD2, KCNG4, MALSU1, KIAA1755, ARHGAP42P5,
MAST1, ARHGAP42P4, MYL10, DDX50P1, HYKK, TUBB4A, TMEM145, F8A1, CLN3, EEF1DP3, LAX1, PRKN, STX8, RP4-635E18.9, COX19, AZI2, MSRB2, ATP2B2, GFOD2, KCTD19, ZNF232, ZNF850, TMEM236, IRGQ, CDC20B,
MYT1L, ZNF829, HRK, ZNF273, KRT6A, SSX5, PDHX, ZNF85, UNC45B, C1orf167, KLHL26, BORCS7, LINC03042, BDH1, SENP8, CARS2, FYB2, KLK10, STKLD1, CTC-281F24.3, MLANA, PNPLA2, CCNB3P1, OR7E94P, TAC4,
ANKRD26, CYP1A2, NRDE2, ANKS4B, LSAMP, FBXO36, RPL21P135, RP11-44D5.1, CIAO3, AC129778.2, GATD1, SDE2, LMX1B, ANKRD19P, TMPRSS11BNL, XRN2, C2orf92, C19orf47, ATP5MF, SPMIP8, GSTT4, ZNF713, SPRR2D, RASL10B, CCM2,
SIN3B, PLA2G6, CLEC3A, RP11-574E24.3, DNAH17, CRACR2A, SYT5, ELMOD3, GGA1, CCDC30, LPAR3, SPRR1B, RSU1P2, FRRS1L, HIC1, PLA2G4E, KLHL8, RSPO1, RPL7P9, P2RX5-TAX1BP3, ZSCAN22, PLEKHD1, PLEKHG3, GOLGA8R, ARMC10,
MOV10L1, CEP78, CEACAM8, CYP8B1, KRT6B, DISP2, SNX29P2, AUNIP, XRRA1, ATP6V0D2, ANAPC15, MC2R, SLC26A8, ATP6V0A2, SLC51A, NTAN1, CDH7, SLAMF6, BNIP3P28, HNF4G, SLC1A2, POLR2J2, MRPS31P5, NPAP1P3, COL9A1,
SLC60A2, FAM50A, PNLIPRP1, SNUPN, UFC1, H3P16, HAMP, SYAP1, RDH13, GIMAP2, MYO15A, ZBTB8B, RP11-586D19.1, SLC52A1, RASGRP3, SLC25A21, ZNF99, MSH5, NUMBL, CIMIP5, KRT16, LRRN4CL, ASB18, TADA3, CA5A
